alcohol-forming very long-chain fatty acyl-CoA reductase (NADP+) activity
Dictyostelium discoideum, Gene Ontology annotations

Catalysis of the reaction: a very long-chain fatty acyl-CoA + 2 NADPH + 2 H+ = a very long-chain primary fatty alcohol + 2 NADP+ + CoA.

Identifier: GO:0080019
Synonyms: fatty acyl CoA reductase (alcohol-forming) activity; fatty acyl-CoA reductase (alcohol-forming) activity
Parent terms: is a oxidoreductase activity, acting on the aldehyde or oxo group of donors, NAD or NADP as acceptor
Aspect: molecular function
Evidence codes: IBA biological aspect of ancestor

Genes annotated directly (1):
- DDB_G0289081 (hypothetical protein): enables, IBA
